NAC101 (AT5G62380) (part 3 of 4)
Arabidopsis thaliana, AGRIS AtRegNet

DAP-seq targets, PMID 27203113, continued:
AT5G55900, AT4G04460, AT5G25400, AT2G42170, AT4G14060, AT2G41780, AT2G27630, AT1G21500, OCT1, AT1G61460, AT5G41530, AT5G04460, AT1G07850, AT3G42047, AT2G45700, AT5G65220, ABCG30, ICK3, PIA1, AT4G03880, AT4G23030, AT5G44380, AT1G56242, ATTPPA, RGLG1,
AT1G73950, AT3G29760, AT5G44760, AT1G50330, AT3G22770, AT5G48470, AT1G56630, CESA10, AT1G68526, AT3G58830, AT4G04940, AT5G40320, AT2G32350, ABCG38, AT3G50150, AT3G27230, ERF110, DLAH, RHS19, EXLA1, AT1G16858, AT5G01070, EMB2271, AT5G15790, AT2G28150,
AT3G62097, AT1G57860, SUVH4, ROPGEF8, DOF4.7, HIPP27, AT5G60190, AT1G30440, AT1G30945, AT3G29630, PAB3, ATI1, AT3G33545, AT2G16360, ABCB19, AT1G67400, AT2G02780, AT4G36770, AT1G04840, BIO1, VPS24.2, AT4G14368, JMT, LAG13, AT3G30813,
ADS1, AT2G30960, IPMI2, TAP38, AT4G05240, AT5G51840, emb1138, AT1G69420, AT2G37950, AT3G50230, AOX1B, AT1G51860, BRG2, HSL1, XLG2, SCAMP4, SEH, SLAH2, AT1G64020, AT1G63750, AT5G65920, PME2, CYP81D5, UNE9, AT1G41860,
AT4G24420, AT1G21220, AT1G48280, AT1G24250, CRK18, AT4G28140, AT5G12120, AT3G27630, AT4G02750, BHLH101, AT1G30130, AT2G12320, AT5G04830, AT2G41920, NAC093, AT2G36916, AT5G49138, AT4G16530, AT3G49950, AT3G50880, AT1G13970, AT5G42690, THFS, TLP7, SSL1,
PSBP-1, AT5G57080, PUB18, BEL1, AT1G70380, AT1G69030, AT3G56140, AT5G34870, ABCA7, SAH7, PEX5, HB-8, AT5G38610, AT5G46040, PSAH2, AT5G19050, VOZ2, AT5G09480, COL5, AT2G01440, AT5G06930, AT2G05280, AT1G20920, AT3G20990, NIT2,
AT2G11220, LCD, AT1G60525, AOX1A, AT3G54130, AT2G06780, CLH2, AT1G30760, ABCA6, AT1G22651, CYP81D3, AT3G26612, NHL25, AT1G38185, AT1G55240, CAD9, AT5G43520, TCH2, PSK1, AT3G04545, AT1G55930, AT3G05320, AT5G50450, AT4G21740, AT4G36860,
MFDX2, AT4G10895, AT5G22100, AT4G08280, AT5G46530, AT1G77932, AT3G49970, PUP6, AT2G43160, AT3G17110, AT4G31620, PRK6, AT2G35470, AT4G15520, GATA13, AT2G35945, BAT1, AT2G48075, AT4G03935, EXPA19, AT1G66130, IDH-V, NMT1, AT3G21650, AT3G23870,
PIR121, AT3G45480, PIRL2, AT1G52840, CYP707A1, AT2G20670, GLR2.9, AT2G41330, AGL94, ATSYTF, AT1G77890, RKD2, AT2G27670, FYPP3, AT2G01840, AT1G15530, GL3, AT5G63960, CAM3, AT5G17830, AT1G19340, AT1G09794, CESA9, NAC048, RPS4,
CYCB2;3, AT3G06280, AT3G46490, AT1G65985, ATS, AT4G35710, AT4G22065, AT2G32070, AT5G27300, AT1G01770, AT5G64450, AT5G24510, MYB120, AT1G62290, AT1G33709, EDA5, AT5G22810, AT4G38650, AT1G52680, AT5G26731, SULTR1;3, AT5G52882, AT4G35670, AT1G49520, AT3G24710,
AT3G48346, AT5G66180, NCED6, AT4G09300, KIS, AT5G48385, AT1G13990, MYB84, LPP3, GLR1.1, AT1G47317, AT1G53625, AT2G32785, AT1G34500, GSL10, AT4G09940, AT1G28020, AT4G10010, AT5G60820, ABCG16, COPT5, GA20OX1, AT3G12850, AT1G04720, AT1G04360,
FRA8, AT5G02090, AT4G10470, APC1, ABCB14, AT1G67120, AT1G27690, RGF3, PHT3;2, AT4G02170, AT1G69460, GRXC2, AT4G27595, CDI, AT1G09310, ERG28, U6acat, GLR2.3, ISU2, AT3G24490, TBL37, WOX11, FY, AT5G37220, GS2,
UGT73B1, PTF1, AN, KINESIN-13A, AT5G01970, PBL1, AT3G22870, AT4G21215, AT5G25754, AT1G36190, AT5G08695, AT5G54585, AT1G66830, RK3, AGP31, PAP16, AT1G14330, MIOX4, AT2G21350, AT1G14890, PUM19, CAD1, AGL83, CYP76G1, AT1G11100,
AT3G25573, AT1G37999, AT4G38100, AT2G46630, AT5G51110, SNX2b, AT1G31072, AT5G29210, AT1G02570, AT2G01818, AT5G36200, CLE9, AT1G15125, CPK17, AT1G58055, AT5G05880, TAS1B, AT1G76770, AT2G04080, AT2G38920, AT1G02460, HSP18.2, AT2G12580, NOL, AT3G55600,
NF-YA10, AT5G50500, AT2G29300, AT5G06270, AT3G42553, AT3G48400, SPL2, UGT85A2, TIL, AXS1, AT1G55410, DAR2, AT1G09110, AT5G53820, AT2G36325, CKB3, RRA3, AT4G08550, NIT3, AT5G57060, AT2G35380, FMO GS-OX4, AT2G23060, AT5G10570, HCF173,
ABCG3, RPP13, AT1G52210, RALFL19, AT4G39610, MIR823, ERD9, ATCHX5, AT3G25600, AT3G46800, CIB1, AT5G15080, AT1G06020, AT4G33970, AT3G42722, AT1G60300, AT3G47342, AT1G34150, AT1G29010, QWRF4, ICL, AT1G01630, MYB101, AT1G30935, AT1G66475,
RRA1, AT4G09630, LCR35, AT4G12200, AT1G62130, AT3G47410, AT5G33050, AT4G02465, AT3G56740, AT4G13265, ABCG17, UGT73B4, LCR80, CNGC13, AT1G73440, AT1G24420, ECA4, AT3G05280, AIR3, AT4G34380, AT1G27670, AT3G28770, AT3G18120, AT5G53540, AT3G59460,
AT5G59260, AT2G32710, LBD27, HCF136, AT5G52055, AT3G30843, AT3G11773, AT2G30430, AT3G01705, AT3G45670, AT3G11370, MEE27, AT2G46995, STP11, AT1G10400, AT5G34835, SOS2, AT1G34160, AT1G69570, AT1G48745, MIR406, AT5G16100, CYP71A23, AT5G14610, UMAMIT8,
AT2G34910, AT1G10110, AT3G44935, HB34, MAKR6, AT1G63640, AT5G65300, SYP73, ARPC1A, AT2G21850, AT5G51800, AT1G11362, NDB3, GRP19, AT2G26030, AT3G15770, AT3G17225, AT5G15140, AT4G31080, AT5G66440, AT3G46360, AT5G34846, AT5G38705, REV1, AT5G48500,
AT3G61720, AT2G34170, AT2G35615, AT1G54550, AT1G70880, AT2G46308, AT3G54390, AT1G16905, WRKY12, scpl46, AT1G72890, RPL24A, AT1G52430, AT2G46910, AT4G06526, AT5G51930, IAA20, AT5G53920, AT5G42325, CIP1, AT1G61667, ATG2, AT3G50280, AT2G10440, AT3G18190,
AT4G16165, AT5G05280, TPX2, EC1.2, AT4G17990, AT3G59110, RAT5, MIM, AT4G01328, RABB1a, CKL6, AT2G24170, CSLC04, PDE345, AT4G17098, AT2G32380, AT2G37440, AT1G68845, AT5G14730, AT5G09850, NAKR3, AT5G55450, AT1G10417, AT2G15500, AT2G10710,
PTEN1, SMAP2, EDA6, AT5G27920, AT1G20940, AT3G45810, 3xHMG-box1, AT2G29180, AT3G15930, AT1G22700, VIM1, AT5G50190, HK5, AT1G57630, UMAMIT3, AT4G14100, CYP71B25, scpl20, SCRL27, PERK9, AT1G36060, AGL78, AT2G25360, Tic20-IV, AT3G08762,
HSP1, FIE, 4CL8, CYP711A1, AT3G11380, AT3G09830, XBAT34, AT3G42090, AT1G63720, EXO70H8, AT1G41730, AT5G25590, CHX3, AT2G10220, PIP1;5, CYCD7;1, AT1G58060, NRT1:2, AT2G23834, CYP735A2, SWEET9, AT1G13360, AT1G51410, AT2G47870, AT5G27930,
AT4G37022, MORF6, AT3G32050, AT3G59450, AT1G76892, AT5G57460, SUVH9, AT1G33910, AT2G21510, YSL3, SMT1, RIP3, JOSL, AT1G65940, AT2G06060, AT4G01130, CP12-2, AT1G34050, AT3G47400, AT1G65110, AT3G46700, PME61, CHX25, AT5G46170, LARP1a,
AT1G66420, AT3G21100, AT2G26780, LBO1, AT1G53440, CNGC15, AT3G62970, AT1G17350, AT5G44500, MAA3, AT3G46650, UBC18, HDA05, AT3G52440, AT4G39838, AT1G29520, WOX10, AT3G15680, AT3G14480, AT4G22640, GR-RBP1, AT4G07869, AT1G51650, DCF, SAMBA,
AT4G06542, PSY1R, AT5G57040, AT1G01260, XTH10, AT4G16008, AT4G17700, AT1G61760, WAKL6, HIS1-3, AT2G40620, AT1G79640, PDAT, Toc90, AT4G10925, AT4G22380, AT2G14835, AT2G31720, AT4G30180, AT2G29430, PIE1, AT5G66050, OEP16-3, ENT7, YAB2,
RSL4, GSTF4, AT4G21970, UMAMIT36, AT3G28780, EDL2, PGSIP1, AT3G52620, AT2G24300, IGMT5, AT1G44760, EBS1, AT4G18425, NAC069, WAKL5, PAPS3, GRP-3, AT4G33860, AT2G43960, RALFL33, AT4G39420, AT3G44090, AT3G22436, AT1G68200, EXO70B2,
AT1G20210, AT5G66960, AT5G12270, AT2G42835, CYP710A3, MSS1, AT3G48380, AT4G39050, OFP6, SK5, POK, AT5G23110, LOG3, AT2G05110, AT5G23400, AT3G43590, AT2G28085, AT3G46710, PDX1.2, AT2G10610, AT3G18870, AT1G22160, AT1G35820, NAC073, AT5G11560,
AT1G17400, IDD5, AT1G30710, AT1G63490, AT1G64330, RIPK, AT3G56410, AT2G32500, AT1G32970, AT3G42850, AT3G01340, AT5G05720, AT2G23440, PLR1, AT2G16750, CXE20, GDU2, MYB45, AT3G02790, PDLP1, HVA22G, FLA17, SBT4.13, PIF4, AT3G21781,
AT1G05085, AT5G02180, AT1G70500, RALFL6, BGAL1, CRF10, CA2, AT5G47530, AT1G04230, AT5G24430, AT1G64107, AT4G21065, AT5G41740, CYP710A2, ATPMEPCRC, AT3G30170, AT1G54070, AT3G24093, FLA18, bHLH071, PMH1, BRD4, CBSX5, AT5G44590, EMB1923,
CSD2, AT5G44040, smB, AT1G31390, DFB, AT3G10470, LBD10, NOXY38, LARP6c, AT1G64065, AT5G38650, AT2G45120, emb1997, AT2G33180, AT5G36280, AT5G51170, RPL, EXPA10, AT1G66810, EXO70H1, AT5G56310, AT5G39870, PDC2, AT4G23590, AT1G61780,
AT4G01335, AT4G00560, CUL2, WRKY29, UCC3, ROPGEF6, AT5G55510, RLP23, AT5G56530, AT4G25300, AT2G25040, AT5G58410, RSH3, LOL1, AT2G26210, AT4G28080, AT5G67350, G18F, AT3G25630, AT1G73860, AT1G53530, AT3G07310, AT1G08340, ACX2, AT3G43123,
EC1.3, AT4G33490, AT4G13180, MSL3, WHY1, AT5G15520, AT1G32860, AT1G69070, AT2G06840, AT2G43890, AT3G49060, ABCA2, BLH11, CPISCA, CYP710A1, AT1G31720, AT5G17120, GRP5, AT5G18940, AT3G44262, AT5G54010, GLTP3, AT4G34730, AT5G43822, AT1G68500,
PSKR1, AT2G42290, AT3G58820, AT3G43220, CLE22, AT3G09085, AT5G05020, RGL3, CSY2, AT5G46080, AT1G14670, KEU, AT3G62370, AT3G02510, AL3, AT3G02300, AT2G35585, AT1G60520, PORB, LSH10, CYP96A7, STO, AT5G38000, AT5G41300, AT3G22072,
GATA27, LGO, AT1G27695, AT2G46930, AT1G69485, MES19, MIPS1, AT4G14358, AT4G03115, MYB61, AT5G64790, AT1G22670, AT4G06559, MES10, ACS10, TIM50, AT3G49055, AT2G39490, AT1G61350, XDH2, AT4G35295, ADF5, GH9C2, AT5G28996, AT3G55550,
AT2G36240, AT2G33170, NP1, AT5G27140, AT2G25052, AT4G09120, AT1G52860, EMB93, ERL2, AT1G32460, AT2G17710, AT1G12080, AT1G13605, AT2G15740, CYP71B14, CRK10, AT5G07850, MYB96, CLE16, AT5G33420, AT2G31210, AT5G28773, AT4G02320, ARAB-1, AT4G12423,
AT4G02660, SPL14, AT1G61420, AT1G63855, CRF11, AT1G23040, AT5G41620, AT4G16095, AT3G11280, AT3G42810, AT1G22200, AT5G37860, ATL8, AT2G43255, AT3G26510, AT5G56390, AT5G56400, LUL1, AT2G15300, CYP705A13, RABG3E, AT5G26160, AT3G28705, AT4G37235, ANNAT3,
AT4G01000, TRM25, AT4G28160, AT3G11760, COB, AT1G52660, AT3G44960, CDT1B, RFC1, AT1G09660, BGAL4, AT3G45243, AT4G30993, AT5G54480, AT1G26800, AT2G39980, AT5G09560, AT1G15290, PHB, AT3G63210, CYP96A3, AT1G49900, AT3G44150, UGP1, AT5G35640,
AT3G61300, AT3G45935, MIR167c, AT2G24510, AT5G44400, ASHR2, AT3G22410, AT2G28270, AGL51, AT3G61400, AT5G65207, RIP4, AT1G34070, AT3G27390, MIR827, TPPB, AT5G57345, SIS3, AT1G20360, AT1G30910, AT1G01490, AT4G34215, WAKL1, SGR2, AT5G32513,
AT2G16840, AT5G49060, UGT76E1, AT2G06885, AT4G22592, DEP, ABCA3, AT1G22490, DAR4, SYD, COL2, AT4G00840, LPA19, AT4G35655, AT4G39110, AT4G08645, AT5G41750, AT1G16560, emb1579, MYB19, AT5G37310, ACP1, AT1G02760, BGAL8, AT1G55760,
AT4G03450, UMAMIT42, AT1G77750, CNGC19, PHB7, AT1G30350, DGK4, SS2, J11, AT2G11970, AT1G48490, AT5G38900, AT3G19508, AT1G37120, MGL, AT5G26200, AT1G60320, AT2G36860, NAP12, TRX2, GATA9, AT1G52640, SPK1, AT2G18540, RBOH F,
AT2G36470, AT2G31410, AGL56, AT1G52200, AT5G49420, AT3G23620, GH9B15, AGC2-1, AT1G20490, NEK6, CYP82F1, EBS3, AT4G36790, AT1G05925, AT2G46735, AOR, AT3G44690, AT1G27285, AT3G14250, AT3G17890, AT5G25430, WRKY31, AT4G33565, AT1G77790, AT1G13485,
AT3G25870, ABCB2, AT3G54150, AT4G05380, BGAL9, AT2G16900, DREB2A, AT5G22090, AT2G05082, AT1G70782, AT2G46662, AT1G13370, AT4G08050, AT5G47860, AT1G48780, DOF1, AT2G25530, AT2G48100, FUS5, AT3G28370, AT4G10540, AT1G77680, PSBO1, AT1G53780, AT2G24340,
AT5G09960, AT3G55590, AT5G21110, AT4G24840, AT2G22650, ST2A, AIRP1, MIR169b, AT5G55420, AT1G71680, AT4G00872, ATE1, AT1G19560, PUB23, AT3G47610, EMB2763, PLP9, AT5G09770, TCP4, AT1G53285, AtATG18a, AT1G74440, AT3G30110, AT3G50550, AT5G49760,
AT1G52790, AT5G19850, AT3G05830, AT4G11990, RAP2.6, GONST2, KP1, AT4G01230, TLP4, AT3G01270, AT1G46840, FLP1, RLP24, AT3G53270, NAC006, NAC007, AT1G48530, PPDK, AT4G24290, AT5G01740, AT5G44660, AT4G26350, PRB1, F8H, EXO70H5,
ACS5, AT3G01710, AT1G12620, DML3, DOF4.3, APK2A, AT1G74910, AT3G19055, AT3G57250, AT5G19350, OBP1, AT4G24140, AT4G25940, AAO2, AT3G63320, AT1G27480, AT4G29110, AT4G07460, AT4G18250, AT3G58590, LBD25, PUM10, AT2G15325, AT1G33970, AT4G08530,
AT5G64490, AGL23, AT5G28927, TPPD, PES1, MSS3, SUC1, AT5G59240, AT3G52510, AT1G78095, AT2G15830, AT3G54804, FAD8, AT3G44000, AT1G29110, AT4G04423, XDH1, BOR5, ROPGEF2, PIP5K6, AT4G07945, SHA1, MIR172d, AT4G33800, MIR777,
AT2G36440, AT5G65320, AT3G03773, SADHU10-1, AT3G03726, ATSRL1, AT2G41470, NAP1;3, AT5G20220, AT4G31260, CSLD6, AT5G29090, AT5G12880, AT5G03990, WAKL3, BPS3, AT5G28635, TCP24, AT2G38970, AT1G56145, AT1G05785, AT5G17350, OTP87, AT1G55615, AT2G33796,
AT1G60460, AT1G10750, NAC061, AT1G33490, APC11, PARG2, AT5G35069, BAT5, AT3G58050, AT3G62050, ETC1, ABCG4, AT1G47680, AT5G59690, AT1G06640, BBX16, AT4G38350, AT1G66780, AT1G14270, CAT9, DML1, GATB, AT1G48230, AT4G09870, AT4G02715,
AT1G48810, AT4G08135, AT5G45650, AT3G57420, AT2G41415, AT3G40640, AT4G07915, IPS1, OPS, AT4G02740, AT2G29030, AT4G02650, AT2G40260, RSH1, AT1G78940, ASML2, AT3G29175, AT3G45800, AT3G30160, AT4G36700, MES9, ABCB22, ENP, CKI1, VEP1,
AT3G01870, AT2G46560, AT3G58330, AT5G15000, SECE1, AT5MAT, AT3G25120, BLH8, FUC95A, PCAP1, AT4G19520, ABCI14, CYP704B1, AT4G36500, AT1G73180, DRP5A, AT4G19720, AT4G16810, AT4G03285, EIF3A, AT3G46170, AT5G44894, AT1G10385, AT1G49750, HSFA7A,
ABC4, RABG3B, UGT78D3, AT3G30805, AT2G14430, AT5G19740, AT4G39700, AT4G16050, AT3G58220, AT1G11690, AT3G14452, SHM2, SK15, AT3G53611, AT2G34290, LCR2, AT3G60960, AT5G08340, AT1G43680, AT3G13630, AT5G14210, AT1G65483, AT3G23190, AT5G24080, NBP35,
AT1G17780, TLP1, AT4G18950, AT1G41835, GlcNAc1pUT1, AT4G01960, PLA2-ALPHA, MIR2111b, AT2G30090, AT5G55770, AT5G05480, AT4G35510, AT5G30852, AT1G72640, GH9B11, CRF4, VAG2, AFP3, AT5G17740, TBL38, AT1G76620, AT2G12025, AT2G20362, AT3G24840, AT1G23000,
AT2G23920, AT3G15110, AT3G60075, NAC005, ERF12, D27, AT1G22560, AT1G78865, AT3G13600, GRXS13, NRT1.8, GXM2, SUVR4, AT5G18910, FER3, CPK20, YUC5, AT1G75230, GLTP1, AT1G10190, AT4G08510, LCB2, TET9, AT3G44705, AT5G22080,
EDA14, AT3G43524, AT3G16780, LACS2, AT2G33160, AT3G63050, UXS4, RBP-DR1, ELF7, ABO1, AT4G23540, AT1G19650, AT1G49730, STN1, AT1G28600, cycp3;1, TBL3, HDA18, AT3G43835, AT1G19620, APS2, ADAP, AT3G23530, AT5G61510, AT3G24216,
AT1G68620, AT1G67510, AT4G19980, AT5G49900, AT2G10790, AT4G27900, AT1G20520, AT2G46050, AT5G43440, MYB31, TK1b, MIS12, MYB79, arpc2b, BGAL7, AT1G69890, ATK3, UGT76D1, UGT76E2, AT2G45840, AT2G22620, AT2G03740, AT1G20300, AT1G36070, HRD,
AT2G27310, ARO3, GNA1, PTR3, PMI1, AT1G14910, CYP71B27, AT5G23360, SIP3, AT1G14390, ATBRXL2, FRA1, AT3G53100, GATA20, LOG5, AT3G21320, TAS1C, AT1G02575, CAN, AT2G43880, AT1G69680, GIP1, AT5G37450, AT4G26460, AT3G32897,
PLDBETA2, AT2G03980, AT3G13432, GILP, AT1G24110, AT4G11910, AT1G50100, HMGS, WRKY22, AT5G45630, TRM14, GH9B12, NAGS1, AT5G24740, AT4G31440, AT1G17310, AT4G12740, GPAT4, AT1G60095, AT4G10780, CKL2, OVA6, CBL, AT4G37030, AT2G24560,
AT1G68220, XBAT31, AT2G10895, LIN2, AT1G67570, BGLU46, AT4G05310, AT2G19803, AT4G33550, MBD9, AT4G35820, AT3G25580, AT3G33157, AT2G19300, AT4G33900, KICP-02, SEF, AT4G20430, ABCE3, AT1G34470, GSTU23, AT5G13440, ROS3, CYP76C6, PMT6,
AT4G07454, AT5G08010, AT2G16730, RFR1, NDB1, LPLAT2, CYP82C4, AT3G30214, PUB29, LCR31, AT4G19250, AT5G61890, HB2, SFP1, AT3G11964, AT1G16270, AT5G27010, HAC2, RTFL8, CAX6, AT5G53710, LCR32, AT5G67390, CYP96A12, AT4G16748,
AT3G44840, AT5G41774, HAC1, AT2G31080, AT2G21188, U6-1, AT1G61980, BST1, FRB1, AT2G43150, AT1G68850, RUXF, XTH14, AT2G18480, AT4G36270, CDC25, PAD4, AT4G06617, AT4G03660, AT2G40630, AT4G09644, AT5G16520, AT1G47940, AT5G28524, PIF3,
COBL5, AT1G67050, AT3G54570, ACD5, AT3G16510, AT3G13898, AT5G59000, AMT1;3, LOX4, AT2G25770, PTAC13, AT5G52270, TDX, DAN1, CRP4, AT1G13670, emb1187, RK2, AT4G23440, LEJ1, AT3G51560, HIPL2, AT5G01734, WRKY75, MUM4,
AT1G70550, AT5G04700, AT2G11778, ICE1, AT4G21902, MAP65-9, AT4G12180, AT3G45252, AT3G27965, AT3G46850, AT4G34950, ASL1, AT3G20730, AT1G64830, AT3G58310, CSLG2, AT5G41730, AT5G62360, AT3G44091, AT2G19890, ATHXK4, AT3G56520, AT5G53490, AT5G33270, AT4G13530,
AT4G36210, AT4G09130, AT4G34550, AT5G25440, PHT1;6, TOE3, AT4G23740, CHX14, AT3G45680, AT1G79030, AT1G72340, AT2G25735, AT3G05345, AT5G57270, AT1G76270, AT5G64855, AT1G12330, AT2G26390, GAE3, AT1G31485, AT1G16760, AT5G40590, AT1G63600, RIC10, AT1G21480,
AT2G13463, AT1G68820, CYCA3;3, ATPUP20, UGT71C2, ACLB-2, AT1G29465, AT1G62730, UGT71B8, AT3G24230, AT1G30670, AT5G45950, CHAT, KRP2, AT1G31310, AT4G22240, AT5G28620, AT3G42800, TRM33, PHB1, AT3G19615, AT2G12475, AT4G21890, RLP2, AT5G57070,
WRKY26, AT5G03180, AT3G57440, AT5G01440, AT5G35340, CPZ, ATMPK13, BBX15, AT1G20810, PAC, AMT1;4, AT5G60335, GSTU27, GBF3, AT3G43230, AT5G25470, SEOR1, AT2G05642, LCR50, AT5G25260, LECRKA4.1, SYTB, AT3G60700, AT1G11960, AT1G44970,
GTR2, AT1G50450, AT1G01305, EXPA11, ADS4, AT1G63190, SEC, AT5G15990, AT1G69430, AT5G14510, AT2G45850, AT3G28540, AT5G26114, AT5G48750, AT5G46200, AT3G15960, AT5G23390, AT4G19050, AT4G30260, AT5G14890, AT4G04360, AT4G00940, IPT7, AT1G34660, AT1G75460,
AT3G42794, AT2G05580, AT2G03380, AT5G36210, AT1G14070, ECH2, AT2G45530, AT1G68552, MS2, AT2G18910, AT1G80520, AT2G11623, ABCG15, IAA30, PTR5, AT5G61350, SAHH2, BEE3, NEK3, AT3G24535, ARD3, AT1G76290, AT4G03180, NIP1, AT1G43895,
THH1, AT3G42650, AT3G03000, GSTU22, AT4G15450, AT1G54460, LDA, AT5G64030, CCD7, AT2G36500, AT1G56675, EXPA5, AT5G54820, UGD3, AT1G62766, RMR1, GulLO7, AT1G75170, AT1G58561, OFP3, AT2G11530, BGLU5, AT1G14710, AT3G14560, AT1G29580,
RLK1, AT5G53500, AT3G62450, EMB3126, AT5G10620, AT5G62150, AT5G28690, IPT5, AGL96, AT5G53090, AT1G65560, AT1G69818, AT5G54148, MYB112, CSLB06, HUB2, AT1G16960, TIP4;1, AT2G02400, AT1G42470, MIR166d, AT1G26730, RCD1, AT2G23755, AT1G26795,
AT5G63520, AT5G41060, MLP-300B, AT4G29610, AT2G36650, FUM2, CRCK2, AT1G66210, AT1G67340, XYL1, iPGAM2, AT5G41130, AUR3, AT5G28776, FUR1, AT1G08125, AT5G17750, AT1G24062, CAT2, AT3G45180, MAT3, AT4G07730, AT5G04690, AT5G22120, AT4G18815,
AT1G36010, AT1G51830, PFA-DSP3, AT5G03920, AT1G28860, AT2G24140, AT4G18230, GL2, AT4G13590, AT4G06512, AT1G13410, AT5G41761, AT3G57840, AT5G26730, AT1G52320, AT4G24160, AT3G27210, AT4G05592, AT5G55400, UXS5, RSL1, CYP77A5P, UBP1B, AT2G15900, AT2G46520,
AT1G66760, AT1G30860, AT2G32560, AT1G51802, AT3G13840, NAC103, MYB26, AT2G19200, ZFN3, MP, AT5G13240, AT3G05620, AT3G10540, AT3G05130, AT5G03435, GLU1, BCAT-2, ALPHA DOX2, AT1G77930, AT2G07550, AT3G20640, AT3G05685, AT1G67855, AT4G09530, RLP21,
AT2G31930, AT5G32630, AT2G01560, GPX8, PRK2A, FAF1, DIN10, AT3G23090, UMAMIT34, AT2G17930, AT5G10745, AT4G31570, AT4G08263, TRFL4, AT5G03000, ABCC10, AT3G49300, MYB33, AT5G55150, AT3G32387, AT3G15700, ACS8, AT4G38052, SUT4, AT1G72960,
AT5G20700, AT5G28637, AT1G80120, PTB2, AT1G50980, AT2G25420, AT2G46494, AT3G62730, FAF3, QWRF2, AT1G11145, AT1G09300, GCP4, PHO1, AT5G28465, AT3G46280, AT1G71690, PDLP3, AT2G30550, CYP81D11, AT2G39110, SUE4, DYT1, CLPS5, AT5G37330,
BGLU19, ROPGAP3, ESP, HB22, AT5G39430, XYL4, RD2, AT2G18193, XSP1, MEMB12, GATA5, AT3G11320, WVD2, ROC4, AT1G15385, AT2G16230, AT1G80540, AT2G10265, AT5G42570, AT4G28670, AT1G73160, SPP1, AT5G62570, AT2G23850, CYP86C2,
AT1G49110, AT5G34728, ANNAT4, AT4G04693, AT1G21000, AT5G63290, AT3G53402, AT1G42960, ACO2, AT1G11670, AT3G04997, CIPK19, RGLG2, GSTU24, AT5G20310, FC2, AT3G07830, AT4G26580, AT3G59870, MEE66, PGR5, AT1G51980, CEP2, SCRL20, TCX2,
IOS1, AT4G18380, AT5G38700, AT1G05990, AT1G27930, CHX27, LBA1, AT3G45910, CCR1, AT3G21810, VPS28-1, AT4G16040, AT1G69580, NANA, IKU2, AT1G02330, AT2G02880, AT3G05980, AT5G62820, AT2G42470, AT4G03364, AT3G43250, AT2G03460, SR30, DSEL,
PMEAMT, AT1G62780, Erv1, AT1G04990, AT5G16700, AT1G53370, AT2G06822, AT4G01975, AT5G22530, AT5G01445, AT4G34920, KCS6, AT2G25975, RTFL9, BCAT-1, NAC095, AT4G14548, PLT1, AT1G03320, AT1G79480, AT4G14240, AT5G55290, GDI1, TPK4, AT3G48237,
NAP7, Phox3, GSO2, EMB1290, AT2G18780, AT4G21630, DAZ1, AT1G25300, AT5G58000, DAR7, AT4G35380, AT4G31510, AT2G32020, AT1G71015, AT5G24316, AT1G66620, AT1G19900, AT1G54600, GLP4, AT3G03852, AT3G16180, AT4G15810, MYB102, AT5G37160, AT5G56560,
PUM15, SULTR2;1, BME3, NSH3, LATE, GGPS2, EXO70D1, AT3G19310, AT5G64110, RPS6, AT5G59540, HCA2, AT2G03667, PCFS4, AT5G15670, YSL1, AT4G03220, FRO7, RLP12, AT5G35780, CYP81G1, AT1G20180, AT1G26720, IMS2, AT1G59790,
BG5, AT4G25845, UGT73B3, GXMT1, AT1G61050, AT1G19160, OCT5, CYP86A1, AT1G28570, AT5G43590, AT2G22180, AT1G62310, AT1G67060, DUR, CalS7, ABCB12, AT5G44417, SVL2, NDP1, AT5G34868, PTR2, AT1G27213, AT1G63950, AT2G38790, AT1G33925,
AT4G10740, AT3G50120, PEPC1, HEMA3, ARF16, AT5G59600, ATL1F, DCL4, RL2, AGC1.5, AT4G33170, DI21, WRKY53, AT4G17610, AT5G57700, HTA7, AT1G53330, AT5G03510, AT4G34930, AT2G19825, FAR5, AT5G67411, AT4G22730, GAMMA-VPE, AT5G34839,
AT1G61860, QUA1, VND7, AT4G12270, CID3, RIC5, AT3G25225, AT3G57785, AT1G26710, AT1G54740, AT2G19780, CAP1, AT1G59880, AT3G01190, AT2G03270, AT5G13350, MYB29, AT1G30830, AT4G35870, AT3G07230, SNAP33, bZIP3, FLS5, AT3G44700, AT1G29420,
AT1G43030, AT2G13580, PUMP1, GolS4, AT3G44640, CYP78A7, NAC023, ATI2, AT3G19370, AT3G02590, ARI8, AT2G34610, AT4G16240, AT5G57670, AT2G15130, CPK25, D6PK, AT4G20450, AT5G56570, AT3G16210, AT1G75070, CYC1BAT, AT1G26690, AT1G33430, AT4G06497,
RLP20, AT3G56080, NAPRT1, AT2G30220, RCK, OBP2, AT5G56990, AT1G12211, AT1G34570, CID12, PLL2, AT1G66180, RTL1, SMG7, AT1G80960, AT1G02670, AT5G39095, AT4G00236, FRK1, AT1G12244, LYK2, AT4G03827, CPL2, AT1G66500, PCR11,
AT2G05294, SVB, AT1G30080, AT1G35920, AT1G23120, AT5G25560, AT1G79570, AT5G58810, BAK1, AT3G12880, AT1G42130, cwINV4, AT2G24390, AT3G24065, LON4, AT2G41770, AT3G49160, CRK41, AT3G49520, AT3G55960, ABCG6, FMO GS-OX3, PFD6, PRP39-2, AT3G42520,
AT5G53020, AT5G56200, PMAT2, AT1G25370, OPT2, AT3G07250, AT2G02050, AGP9, AT5G35720, AT5G13810, AT4G21640, AT2G13240, AT1G30820, AT3G11580, GAE6, AT4G30040, ABCB3, AT1G50040, AT5G12323, AT3G58240, NAKR2, AT2G15640, AT1G48250, PBS2, AT5G57820,
AT2G25380, ILL6, AT5G11840, MYB20, AT1G29020, RABC2A, RTM2, AT5G28826, AT1G26390, AT1G13500, AT4G14743, AT2G24040, ABAP1, AT5G44705, AT1G04890, AT5G54300, AT2G07700, CLE12, GLR2.7, AT5G55330, BGLU44, AT5G24100, AT4G32140, AT5G13610, DEAR3,
CIPK17, AT1G23270, AT3G28155, RLP36, URH2, MYR2, AT4G11800, AT5G52690, OBE2, AT2G28490, AT2G38646, CIPK22, AT1G29460, AT5G58640, AT4G29780, AT2G07540, ACS, AT2G19870, PP2-B1, AT1G27270, HB18, MFP2, AT3G01513, AT5G27220, G3Pp2,
AT2G03100, AT3G58390, AT3G08670, AT1G57790, AT1G35780, PERK4, AT4G36945, AT1G14250, AT1G20720, RLP47, SPPL2, AT4G08360, CYP76C2, AT5G44540, PUB15, AT4G14370, AT4G25870, AT2G25460, AT1G72131, MEE16, AT5G56050, AT1G69252, RTFL3, TAFII59, NRPD7,
AT3G02480, KUP5, CNGC18, AT4G15150, AGL52, EXPA15, SKL1, AT2G07788, ATDUF1, AT3G59270, ARF1, DIR6, ZW9, PSBO2, GSTU14, AT1G21695, PTAC17, AT3G62725, AIG1, CRF9, AT5G54400, AT4G12050, VSR1, TBL19, AT1G74010,
PPX1, FD1, CYP89A9, UNE2, AT5G61560, AT3G19390, AT5G39581, AT2G26800, LCR6, KAK, XIJ, FER, AT4G36170, AT1G04570, CHI, AT1G72810, DBR1, AT1G09010, AT5G53420, ENODL3, AT1G62660, UBP11, EDA36, DML2, CPK5,
DXPS1, AT1G53290, AT1G66860, IGMT1, BHLH100, scpl30, UGE2, AT3G02250, WAG2, AT4G03460, AT5G32825, LOV1, AT2G28660, AT3G22970, AT3G02832, AT4G08657, AT3G28940, AT5G46720, NHL1, PAO3, 4CL1, AT2G33680, AT5G35880, AT2G29280, PLA2-GAMMA,
AT4G02630, AT5G22930, AT1G78450, AT1G23250, AT4G31980, AT1G18360, GPAT5, MLO9, AT1G10880, PIRL6, NOV, AT5G48020, BMY2, AT1G27290, PAT2, BSK11, AT2G37290, AT1G51020, AT1G67520, AT2G30560, DWA3, PP2-B15, AT1G63570, AT5G18970, AT1G45545
